GO term: protein polyubiquitination
Species: Caenorhabditis elegans
Database: Gene Ontology annotations
Description: Addition of multiple ubiquitin groups to a protein, forming a ubiquitin chain.
Identifier: GO:0000209
Synonyms: protein polyubiquitinylation; protein polyubiquitylation
Parent terms: is a protein ubiquitination
Child terms with annotated genes: protein K29-linked ubiquitination (1); protein K63-linked ubiquitination (3); protein K48-linked ubiquitination (3); protein K11-linked ubiquitination (5)
Aspect: biological process
Evidence codes: IBA biological aspect of ancestor; IDA direct assay; IEA electronic annotation; ISS sequence or structural similarity

Genes annotated directly (9):
- cul-3 (Cullin family profile domain-containing protein;Cullin neddylation domain-containing protein;Cullin-3): involved in, IDA (has input mei-1) PMID:14528312; IEA
- etc-1 (E3 ubiquitin-protein ligase etc-1): involved in, IEA; IBA
- lep-2 (E3 ubiquitin-protein ligase makorin): involved in, IEA
- marc-4 (RING-CH-type domain-containing protein): involved in, ISS; IBA
- marc-5 (RING-CH-type domain-containing protein): involved in, ISS; IBA
- mel-26 (Protein maternal effect lethal 26;Protein roadkill): involved in, IDA (has input mei-1) PMID:14528312
- oxi-1 (Ubiquitin-protein ligase E3B): involved in, IEA; IBA
- peli-1 (Protein pellino): involved in, IEA; IBA
- ufd-2 (Ubiquitin conjugation factor E4 ufd-2): involved in, IDA PMID:15294159

Genes annotated directly: involved in, IBA (26):
- C28G1.10 (UBC core domain-containing protein)
- nhl-1 (RING finger protein nhl-1;RING-type domain-containing protein)
- ubc-16 (Ubiquitin-conjugating enzyme E2 W)
- ubc-22 (UBiquitin Conjugating enzyme)
- csa-1 (WD_REPEATS_REGION domain-containing protein)
- Y71H2AM.3 (E3 ubiquitin-protein ligase E3D)
- ubc-7 (putative ubiquitin-conjugating enzyme E2 7)
- ubc-8 (UBC core domain-containing protein)
- ubc-6 (UBC core domain-containing protein)
- ubc-3 (UBC core domain-containing protein;UBIQUITIN_CONJUGAT_2 domain-containing protein)
- uev-3 (UBC core domain-containing protein;Ubiquitin-conjugating enzyme E2 )
- ubc-1 (Ubiquitin-conjugating enzyme E2 1)
- ubc-18 (Ubiquitin-conjugating enzyme E2 ubc-18)
- ubc-26 (Ubiquitin-conjugating enzyme E2 J2)
- ubr-5 (E3 ubiquitin-protein ligase UBR5)
- rle-1 (Regulation of longevity by E3 ubiquitin-protein ligase)
- uev-2 (UBC core domain-containing protein)
- hecd-1 (E3 ubiquitin-protein ligase;E3 ubiquitin-protein ligase hecd-1)
- let-70 (Ubiquitin-conjugating enzyme E2 2)
- ubc-14 (Ubiquitin-conjugating enzyme E2 G2)
- ubc-20 (UBC core domain-containing protein)
- ubc-21 (Ubiquitin-conjugating enzyme E2 21)
- ubc-19 (UBC core domain-containing protein)
- ubc-24 (UBC core domain-containing protein)
- T05A12.4 (RING-type domain-containing protein)
- ubc-25 (Ubiquitin-conjugating enzyme E2 25)

Genes annotated directly: involved in, ISS (4):
marc-2, marc-1, marc-6, marc-3

Further genes annotated to more specific terms (10):
apc-1, apc-2, emb-30, gfi-3, hrdl-1, prp-19, such-1, ubc-13, uev-1, Y71F9AL.10
